GO0016471 vacuolar proton transporting v type atpase complex
Mus musculus, miEAA, miRWalk GO mature

microRNAs (1):
mmu-miR-30e-5p
